GO term: double-strand break repair via homologous recombination
Species: Candida dubliniensis CD36
Database: Gene Ontology annotations
Description: The error-free repair of a double-strand break in DNA in which the broken DNA molecule is repaired using homologous sequences. A strand in the broken DNA searches for a homologous region in an intact chromosome to serve as the template for DNA synthesis. The restoration of two intact DNA molecules results in the exchange, reciprocal or nonreciprocal, of genetic material between the intact DNA molecule and the broken DNA molecule.
Identifier: GO:0000724
Synonyms: HDR; homologous recombinational repair; homology-directed repair; HRR; Rad51-dependent recombinational repair; Rhp51-dependent recombinational repair
Parent terms: is a recombinational repair; is a double-strand break repair
Child terms with annotated genes: double-strand break repair via synthesis-dependent strand annealing (3)
Aspect: biological process
Evidence codes: IEA electronic annotation

Genes annotated directly: acts upstream of or within, IEA (10):
CD36_40520, CD36_54400, CD36_60470, MCM6, MMS21, MRE11, RAD1, RAD51, RAD57, SMC5

Further genes annotated to more specific terms (2):
- DLH1 (recombinase)
- MPH1 (3'-5' DNA helicase)
